lymph vessel development
Danio rerio, Gene Ontology annotations

The process whose specific outcome is the progression of a lymph vessel over time, from its formation to the mature structure.

Identifier: GO:0001945
Parent terms: is a animal gross anatomical part developmental process; part of vasculature development
Child terms with annotated genes: lymph vessel morphogenesis (29); lymphatic endothelial cell differentiation (2); venous endothelial cell migration involved in lymph vessel development (1)
Aspect: biological process
Evidence codes: IEA electronic annotation; IGI genetic interaction; IMP mutant phenotype

Genes annotated directly (16):
- foxo1a (forkhead box O1 a): acts upstream of or within, IGI with ZFIN:ZDB-GENE-041228-13 PMID:26458334 | involved in, IEA
- svep1 (sushi, von Willebrand factor type A, EGF and pentraxin domain containing 1): acts upstream of or within, IMP PMID:28179430; IMP PMID:28179432
- foxo1b (forkhead box O1 b): acts upstream of or within, IGI with ZFIN:ZDB-GENE-041228-13 PMID:26458334 | involved in, IEA
- gprc5ba (G protein-coupled receptor, class C, group 5, member Ba): acts upstream of or within, IMP PMID:35628521
- foxo4 (forkhead box O4): involved in, IEA
- prox1a (prospero homeobox 1a): involved in, IEA
- aplnra (apelin receptor a): acts upstream of or within, IMP PMID:24311379
- rasgrp4 (RAS guanyl releasing protein 4): acts upstream of or within, IMP PMID:23184941
- ccbe1 (collagen and calcium binding EGF domains 1): acts upstream of or within, IMP PMID:25533206
- smad5 (SMAD family member 5): acts upstream of or within, IMP PMID:24608800
- bmpr1ab (bone morphogenetic protein receptor type 1Ab): acts upstream of or within, IGI with ZFIN:ZDB-MRPHLNO-090609-3, ZFIN:ZDB-MRPHLNO-090609-4 PMID:24608800
- apln (apelin): acts upstream of or within, IGI with vegfc PMID:24311379; IMP PMID:24311379
- hdac9b (histone deacetylase 9b): acts upstream of or within, IMP PMID:23288173
- bmpr2a (bone morphogenetic protein receptor type 2a): acts upstream of or within, IMP PMID:24608800
- ephb4a (eph receptor B4a): acts upstream of or within, IMP PMID:29905864
- vash1 (vasohibin 1): involved in, IMP PMID:33547133

Further genes annotated to more specific terms (27):
- dhx15 (DEAH-box helicase 15)
- vcam1a (vascular cell adhesion molecule 1a)
- syk (spleen tyrosine kinase)
- hhex (hematopoietically expressed homeobox)
- pkd2 (polycystic kidney disease 2)
- itga9 (integrin subunit alpha 9)
- lyve1a (lymphatic vessel endothelial hyaluronic receptor 1a)
- kif11 (kinesin family member 11)
- ptger3 (prostaglandin E receptor 3 (subtype EP3))
- notch2 (notch receptor 2)
- wnt5b (wingless-type MMTV integration site family, member 5b)
- elmo1 (engulfment and cell motility 1 (ced-12 homolog, C. elegans))
- vcam1b (vascular cell adhesion molecule 1b)
- arap3 (ArfGAP with RhoGAP domain, ankyrin repeat and PH domain 3)
- notch1b (notch receptor 1b)
- e2f7 (E2F transcription factor 7)
- pkd1b (polycystic kidney disease 1b)
- iqsec1a (IQ motif and Sec7 domain ArfGEF 1a)
- mafba (MAF bZIP transcription factor Ba)
- mcamb (melanoma cell adhesion molecule b)
- cad (carbamoyl-phosphate synthetase 2, aspartate transcarbamylase, and dihydroorotase)
- psen1 (presenilin 1)
- kdrl (kinase insert domain receptor like)
- nr2f2 (nuclear receptor subfamily 2, group F, member 2)
- e2f8 (E2F transcription factor 8)
- sox18 (SRY-box transcription factor 18)
- pkd1a (polycystic kidney disease 1a)
